Bile
Homo sapiens, miEAA, miRWalk Organs mature

microRNAs (5):
hsa-miR-122-5p, hsa-miR-15a-5p, hsa-miR-30a-5p, hsa-miR-34a-5p, hsa-miR-422a
